essentially
Homo sapiens, Harmonizome dataset GeneRIF Biological Term Annotations

Set type: biological term
Association: gene-biological term associations from literature-supported statements describing functions of genes
Measurement: association by literature curation

Genes (100):
ABCG2, AKT1, ALB, APOE, APP, B2M, BAX, BCL2, BDNF, CAMP, CASP3, CD36, CD63, CDK2, CDKN2A, CDX1, CDX2, CES1, CLCN5, CLIC1, CSF3R, CSK, CXCL12, CXCR3, CXCR4,
DMC1, DMTN, EIF2AK2, ELN, EML2, EPOR, ERVW-1, F10, F3, F8, FABP2, FMO1, GCG, HIF1A, HLA-A, HOXB13, HPSE, IDH3B, IFNG, IL13, IL1RN, IL20, IL22, IRAG1, KIT,
KLK1, KRAS, KRT7, LPL, LRP1, MAPK14, MAPT, MINPP1, MS4A12, MUC1, NCK1, NCK2, NEDD8, NEFL, NFATC3, NFATC4, NOX1, PDGFRA, PLG, POLA1, POLK, POR, PRLR, PRNP, PTGFRN,
PTGS2, PTK2, PTK6, PTX3, RAD51, RB1CC1, S1PR2, SCN1B, SCNN1A, SMARCB1, SMPD1, STAT3, STAT5A, TARBP2, TGFB1, TGFBR2, TH, TNF, TNFSF11, TP53, TP63, TRPC4, VAV1, VMP1, XIAP
